growth hormone receptor signaling pathway
Rattus norvegicus, Gene Ontology annotations

The series of molecular signals generated as a consequence of growth hormone receptor binding to its physiological ligand.

Identifier: GO:0060396
Synonyms: growth hormone receptor signalling pathway
Parent terms: is a cell surface receptor protein tyrosine kinase signaling pathway; part of cellular response to growth hormone stimulus
Child terms with annotated genes: growth hormone receptor signaling pathway via JAK-STAT (10)
Aspect: biological process
Evidence codes: IBA biological aspect of ancestor; IDA direct assay; IEA electronic annotation; ISO sequence orthology

Genes annotated directly (6):
- A1bg (alpha-1-B glycoprotein): acts upstream of or within, ISO | involved in, IBA
- A1bgl1 (alpha-1-B glycoprotein like 1): involved in, IBA
- Gh1 (growth hormone 1): involved in, IBA; ISO
- Ghr (growth hormone receptor): involved in, IDA PMID:8063815; IBA; IEA; ISO
- Jak2 (Janus kinase 2): involved in, IEA; ISO
- Stat3 (signal transducer and activator of transcription 3): involved in, IEA; ISO

Genes annotated directly: involved in, ISO (5):
- Igf1 (insulin-like growth factor 1)
- Pik3r1 (phosphoinositide-3-kinase regulatory subunit 1)
- Ptk2 (protein tyrosine kinase 2)
- Pxn (paxillin)
- Socs2 (suppressor of cytokine signaling 2)

Further genes annotated to more specific terms (6):
- Jak1 (Janus kinase 1)
- Jak3 (Janus kinase 3)
- Stat5a (signal transducer and activator of transcription 5A)
- Stat5b (signal transducer and activator of transcription 5B)
- Stat6 (signal transducer and activator of transcription 6)
- Tyk2 (tyrosine kinase 2)
